Organism: Homo sapiens
Source: Harmonizome dataset COSMIC Cell Line Gene CNV Profiles
Set type: cell line
Association: gene-cell line associations by copy number variation of gene across cell lines
Measurement: copy number variation by microarray

High copy number (17):
ABCC4, SOX21, UGGT2, DZIP1, CLDN10, DNAJC3, GPC5-AS1, LINC00379, MIR19B1, MIR17HG, GPC5, GPC6-AS2, CLDN10-AS1, GPR180, DCT, TGDS, GPC6

Low copy number (4):
LILRA6, LOC284344, CES1P1, ALG1L2

Set: CA46
